Organism: Mus musculus
Source: Alliance of Genome Resources disease annotations
Evidence codes: IEA electronic annotation

Associated genes (1):
- Il2rb (interleukin 2 receptor, beta chain): implicated via orthology, IEA based on IL2RB (Hsa)

Disease: immunodeficiency 63
A T cell and NK cell immunodeficiency characterized by increased numbers but impaired differentiation of NK cells, T cell abnormalities, recurrent infections, and abnormal immune pathway activation resulting in lymphoid proliferation, dermatitis, enteropathy, and hypergammaglobulinemia that has material basis in homozygous or compound heterozygous mutation in the IL2RB gene on chromosome 22q12.3.
Identifier: DOID:0111997
Synonyms: CD122 deficiency; IL2RB deficiency; IL2RB-RELATED CONDITION; IMD63; Immunodeficiency 63 with Lymphoproliferation and Autoimmunity; interleukin 2 receptor, beta, deficiency of
Parent terms: is a autosomal recessive disease; is a T cell and NK cell immunodeficiency
